positive regulation of transcription by RNA polymerase III
Mus musculus, miEAA, miRPathDB GO Biological process mature

microRNAs (2):
mmu-miR-664-3p, mmu-miR-503-5p
